cellular hypotonic salinity response (GO:0071477)
Mus musculus, miEAA, GO Annotations indirect mature

microRNAs (2):
mmu-miR-24-3p, mmu-miR-7b-5p
